Organism: Homo sapiens
Source: ChEA3 tissue library, innate immunity
Content: genes co-expressed with the factor in samples of this tissue

Co-expressed genes (300):
CAPN10, CCDC154, RP11-315D16.2, CALML4, ZNF497, NCKIPSD, PPIL2, SHBG, L3MBTL2, PRADC1, KLKB1, PMM1, TMX2, LTO1, ZNF500, GTPBP3, NOC2LP1, RPSAP14, WASHC2FP, AGAP4, MBD3, LRRC71, GOLGA8VP, RP11-350E12.5, CHCHD2P9,
WDR45, CTC-448F2.6, DPRX, TBL3, BRMS1, RP11-694I15.7, RPL12P42, RPL7P56, CFL1P6, SMCO1, DEFB122, RP11-390P2.2, AP004289.1, RP11-1079K10.1, MAS1LP1, KRTAP9-1, RBMY2CP, RBMY2DP, FRG2KP, RBMY2AP, SAR1AP3, CTB-25J19.1, RP6-22P16.1, OR2K2, ELOBP4,
AC006366.3, GRXCR1, RP11-216M21.4, AC016561.1, RP11-536C10.20, CH507-210P18.3, COPS5P1, MTCO1P17, RP11-440D17.6, RBMY2BP, RP11-54I5.1, KRT35, SPATA31D1, SPATA31D4, ISCA1P2, AC105342.1, LDHAL6EP, RSL24D1P11, RP1-151B14.9, OR7E111P, SIGLECL1, GRAMD4P7, TMPRSS11GP, SLC9B1P4, ALG1L6P,
CCS, CH17-13I23.1, CTD-2026G22.1, PGAM2, SCAND1, PGAM1P7, HSPB9, SRP72P2, KIAA2013, PYROXD1, NHP2P1, DSG4, CLP1, TRAPPC3, MTATP6P27, TCF3P1, TCP11, FREM3, CNTNAP3P5, CYBA, SLC5A11, SCML2P2, RPS3AP34, CILP, FOXD4L4,
MRPL2, DPM3, PPP4C, TMEM265, DCDC2B, RP11-266L9.6, UPK3BL1, AP2S1, RP11-404K5.2, DNAJA1P5, CXXC1, RP11-23J9.6, RP11-294C11.2, NFRKB, TPTE, ATP12A, R3HDML, ANKRD18CP, AURKAIP1, RNF17, ASPSCR1, CHKB, NBPF7P, RTP1, RP11-403I13.4,
DEDD, CISD3, HDHD3, FAHD2CP, DNTTIP1, NT5M, ANGPTL3, KXD1, XAB2, NOC2LP2, GTF3C5, TLK2P1, B3GAT3, DNAJB12, ARL6IP4, TMUB1, KRTAP5-11, DNAJC19P5, PPP1R26P1, SDCBPP1, RP11-697E2.7, ZNF572, HIGD1B, TPGS1, RPUSD1,
RPS26P28, RP11-766F14.2, ERGIC3, EDF1, CTD-2576F9.1, RP1-261D10.1, EIF3G, WASH3P, BFSP2, ZNF282, ANKDD1A, POLR2J, GSTZ1, HNRNPA3P11, LETM1P2, TMEM203, AMY2A, RP11-526D8.7, TRIM11, RFXANK, BAX, UBA52, ZFYVE19, RP11-1109M24.13, NEMP2,
ABTB1, SERF2, NDUFA13, DPP7, DRC10, MTMR14, RP11-532L16.1, TMEM200B, NDUFV1, SNF8, IL9RP3, JTB, HSF1, OCEL1, NAA10, STXBP2, RBMY2FP, INPP1, GNRH1, ZNF524, TFPT, GRAP, MSTO2P, FAM30B, COX6B1,
CTDSP1, CALCB, TMPRSS15, LGALS1, SIRT6, TWF2, PPOX, RP3-454G6.2, SEPTIN7P1, ARPC4, HCG9P5, RPL7P15, ATP5F1D, AC079807.3, SETP11, OAZ1, LAMTOR4, SSNA1, RP11-467J12.2, CIAO2B, VAMP8, FBXL15, FAT2, GOLGA6L7, S100A6,
PSMG3, INTS9, GADD45GIP1, HOMER3, LAMTOR2, MRPL23, PUF60, XXCOS-LUCA11.5, STYXL1, MAP2K2, RBM42, NDUFS8, PIK3IP1, ZGLP1, NDUFA11, GMFG, TRAPPC14, NDUFB11, JOSD2, PNKP, GSTO1, STN1, DUSP23, FAAP20, QARS,
SAPCD1, MRPL20, GPAA1, RPUSD2, ALDH16A1, VPS28, WASHC1, PGP, RPP30, SLC66A2, NDUFB5P1, C20orf96, PQBP1, PDE6C, ARHGAP4, MZT2B, ANAPC2, TUSC2, DHRS4L2, B4GALT7, RP4-800G7.2, ARFGAP1, SHARPIN, NDUFAF1, ZNF214,
EVA1B, RNASEK, TYR, PPP1R12C, GABARAP, DYRK4, POLR2E, POLL, GAMT, SOWAHA, WASH6P, ABHD17A, MRPL28, SSU72, UNC45A, ENKD1, CCDC61, ZFAND2B, POLR2L, FASTK, NENF, SLX9, FKBP2, EML3, LYPLA2

Transcription factor: ZBTB48 (zinc finger and BTB domain containing 48)
